microRNA family: miR-455-5p
Species: Homo sapiens
Database: TargetScan Human 7.2
Method: predicted from conserved seed matches in 3' UTRs; 8mer sites are usually the strongest, then 7mer-m8 and 7mer-A1

Predicted targets whose best site is 7mer-a1 (92):
ADGRL3, ADNP, ARID1A, ARK2C, ATP13A3, BEND4, CACNA1C, CASZ1, CDC73, CDH7, CDKN1B, CEP15, CEP83, CHST7, CPEB4, DHX40, DLGAP4, DMXL1, DNAAF9, DNAH10OS, DYRK1A, EBF1, EPHA8, EPN2, ERBB4,
FBXO30, FBXO33, FOXN3, FRMPD4, GABRB2, GALNT13, GCFC2, HCFC2, HNRNPC, HOXB6, IGF1R, INTS6, IPO7, JDP2, KANK4, KCMF1, KDM6A, KIF3A, KMT2D, KPNA3, LDLRAD4, LHX9, LIN28B, LIN7A, LRRC40,
MEMO1, MFHAS1, NDFIP1, NMT2, NPAS3, NR3C2, NRXN1, ONECUT3, PAG1, PATL1, PHF12, PI15, PLEKHA6, PLXDC2, PPIP5K2, PPP2R5A, R3HDM2, RAB18, RAF1, RC3H1, RIC3, RIN2, RNF111, RUNX2, S1PR1,
SH3PXD2A, SHH, SMURF2, SORCS2, STK24, SUZ12, TMEM33, TPCN1, TRIM33, UBE2K, USP47, UTY, VCAN, VKORC1L1, ZFAND5, ZFPM2, ZNF516

Predicted targets whose best site is 7mer-m8 (110):
RFX7, UNC5B, GJC1, WDR72, CFAP263, ZNF488, PNISR, CLK3, CDYL2, FIGN, TBL1XR1, FBXL7, ZNRF1, PARVA, OCIAD2, STT3B, RAB2A, TJP1, CDK13, KLHL23, XPO5, TMED2, CPA4, PNRC1, UBASH3B,
DCAF5, KCTD16, PCDH1, FICD, UBE2V1, MALSU1, TSHZ3, TRAK2, DYNC1LI2, PEDS1, LUC7L3, NCK2, CPEB3, SECISBP2L, PLXNC1, PTPRS, PDGFRA, SOCS3, CENPP, MTF2, TAF4, TMEM86A, CTNND1, DOCK9, KLHL15,
PRMT1, PEDS1-UBE2V1, RANBP3, THSD7A, TOMM22, ROMO1, MFAP3L, CD47, GMEB1, CNOT12, IRF2, ZBTB8B, TNFAIP8, MXD1, RNF44, DDX3X, NR4A2, USP15, GLIS3, USP9X, DERL2, MTHFD1L, RPS6KB1, HNRNPL, ZNF292,
TAOK1, MPV17, KDM3B, TNRC6B, CPSF7, POU6F2, PAPOLG, GREM1, ITGA8, SERP1, SHROOM1, SRSF7, RBIS, ARMC10, ETS1, WNT10B, LOC100131496, SHC3, ESRRG, TPR, ANKRD27, RASSF3, PDK2, MAN1A1, PLCG1,
AP005482.1, RIMS4, USP3, PLCXD3, SHOC2, MNMIP1, SEMA4G, WDR41, NXPH1, INPP5K

Predicted targets whose best site is 8mer (56):
- AAGAB (alpha and gamma adaptin binding protein)
- ABI2 (abl interactor 2)
- ADD3 (adducin 3)
- ARHGEF17 (Rho guanine nucleotide exchange factor 17)
- ARMCX3 (armadillo repeat containing X-linked 3)
- ARRDC3 (arrestin domain containing 3)
- BAZ2B (bromodomain adjacent to zinc finger domain 2B)
- BLTP3B (bridge-like lipid transfer protein family member 3B)
- BRD1 (bromodomain containing 1)
- CACNB4 (calcium voltage-gated channel auxiliary subunit beta 4)
- CAST (calpastatin)
- CDC50A (cell division cycle 50 P4-ATPase accessory subunit A)
- CDH22 (cadherin 22)
- CDK14 (cyclin dependent kinase 14)
- CDS2 (CDP-diacylglycerol synthase 2)
- CLOCK (clock circadian regulator)
- CLSTN2 (calsyntenin 2)
- COQ4 (coenzyme Q4)
- CPEB1 (cytoplasmic polyadenylation element binding protein 1)
- EPHA5 (EPH receptor A5)
- FBXO42 (F-box protein 42)
- FRMD5 (FERM domain containing 5)
- FZD5 (frizzled class receptor 5)
- GDAP2 (ganglioside induced differentiation associated protein 2)
- HAS2 (hyaluronan synthase 2)
- INTS13 (integrator complex subunit 13)
- INTU (inturned planar cell polarity protein)
- KCNJ2 (potassium inwardly rectifying channel subfamily J member 2)
- KCNMB3 (potassium calcium-activated channel subfamily M regulatory beta subunit 3)
- KDR (kinase insert domain receptor)
- KDSR (3-ketodihydrosphingosine reductase)
- KIF1B (kinesin family member 1B)
- KPNA1 (karyopherin subunit alpha 1)
- LAYN (layilin)
- MGAT5 (alpha-1,6-mannosylglycoprotein 6-beta-N-acetylglucosaminyltransferase)
- MOB3C (MOB kinase activator 3C)
- MPLKIP (M-phase specific PLK1 interacting protein)
- MYLIP (myosin regulatory light chain interacting protein)
- NLK (nemo like kinase)
- NRIP1 (nuclear receptor interacting protein 1)
- PEAK1 (pseudopodium enriched atypical kinase 1)
- PIK3CB (phosphatidylinositol-4,5-bisphosphate 3-kinase catalytic subunit beta)
- PPP1R12A (protein phosphatase 1 regulatory subunit 12A)
- PTGFRN (prostaglandin F2 receptor inhibitor)
- PTP4A2 (protein tyrosine phosphatase 4A2)
- PTPRJ (protein tyrosine phosphatase receptor type J)
- SESN3 (sestrin 3)
- SOX11 (SRY-box transcription factor 11)
- SP3 (Sp3 transcription factor)
- SPINDOC (spindlin interactor and repressor of chromatin binding)
- TMEM167A (transmembrane protein 167A)
- TNPO1 (transportin 1)
- TRIM45 (tripartite motif containing 45)
- TTC17 (tetratricopeptide repeat domain 17)
- TUBB (tubulin beta class I)
- WDR45B (WD repeat domain 45B)
